# Golgi disassembly (GO:0090166)

Organism: Rattus norvegicus
Source: miEAA, GO Annotations indirect mature

microRNAs (1):
rno-miR-17-5p
